Organism: Homo sapiens
Source: Harmonizome dataset JASPAR Predicted Human Transcription Factor Targets 2025
Set type: transcription factor
Association: target gene-transcription factor associations predicted using known transcription factor binding site motifs
Measurement: association by computational motif search

Genes (2500):
H4C15 NOD2 H3C7 H2BC4 MPZ CD99 BUB1B-PAK6 STRADA TCEAL6 CT45A8 DNAAF3 MROH7 HLA-B ESCO2 CCDC25 CBY3 ENTHD1 CYP2E1 CAMKK1 OPN1MW3 MRI1 SERPINA9 PCDHA13 P2RY8 S100A9
OR9G9 SHOX ANKEF1 KIAA0586 ACOXL MAGED4 PRPF38B ANAPC15 DMTF1 HS6ST2 HNRNPCL4 PNKD AZIN2 DPYD LYSMD1 NUTM2D NUTM2B NUTM2A ADGRF1 SLC25A2 RAB33B POTEB3 GYPE PRR20E RBM15
SCGB2B2 ZNF221 TOGARAM2 TARS1 NUTM2G HELB GKN1 CPAMD8 CNGA3 LETMD1 HLA-DQB2 DDX23 XAGE1A FXYD6-FXYD2 CSN1S1 SERPINA2 OR4F17 MPP2 NDUFA2 OR6C70 GPX6 MMP26 CPA2 IFI35 TEX12
FYCO1 TYW2 NEK3 GPR39 UXT SPATA9 BCL2L15 SPRR1B PARVG ISY1-RAB43 RNF7 RALGAPA2 DLC1 C1QTNF1 TGM5 HSD3B1 TUBB EMC8 SSH3 HYPK ERICH2 SLC39A13-AS1 VANGL2 CEACAM21 GATA6
SAA2 GPR132 HTR1F PXMP2 SGK3 ZNF181 ZNF140 ZNF226 ZCCHC3 ZNF227 ZNF263 SPATA17 OR4D11 ZNF302 ZNF224 ENY2 CCL13 TIAM2 SSTR1 LDB2 NDC1 CCDC90B TMEM74B VSTM2B RBAK-RBAKDN
CCM2 OR8J3 RGL4 RAB3D CT45A7 ARHGAP40 TSPAN32 TIMM9 PTRH2 MRPL12 NEIL2 EPYC DSPP ALG10B REXO2 NPY4R2 LOXL1 FAM178B SLC35B4 DDC VAMP7 FLOT2 ATP5PO SLC7A13 KGD4
CDPF1 AMBN ZNF239 DNAJC5 GCSAML SMPD4 CYBC1 CD70 SLC13A4 RSL24D1 PRSS58 BMP3 H2AC11 KLKB1 UQCRQ DHPS LPIN1 TIAL1 OR2B11 KIF16B ELOVL6 RASSF3 CFH GBP4 OR10G4
OR12D1 GALR1 TRIM42 CAPZA3 PLCZ1 IL9R CLEC1B GAL3ST3 INO80C NOL6 HDAC2 FAM237A NT5C1B-RDH14 BPNT1 SF3A1 ABCA10 MARCHF11 MAPK8 TEX36 PLEKHG5 TM9SF2 PHEX VPS41 PPP1R9A SH3BGRL
FBXO36 IL17F ARPIN-AP3S2 HECW1 GABRR3 MFSD8 RESF1 LBX2 SHC1 TRIM6-TRIM34 LNX1 ZBED1 DHRSX OR52K2 ZNF559 KRTAP11-1 UBAP2L RNASE4 HPX UBTFL1 CD163L1 CD33 FHIP1A CTSL OR8D1
SELENBP1 RSPH10B2 C2CD2L HOATZ PARP8 CNRIP1 LRP5 LDLR MRC1 CACNA1A SERPINB11 RNASEH1 PNMA5 DMBT1 SNX1 CIAO2A ORM2 USP25 CCDC7 CHST11 RSPH6A RORA TMED7-TICAM2 IL17D IL26
ALOX12 ARL17B DNAJB7 NTNG2 HIGD2A THEMIS LGALS13 SELPLG CHIA ENOX2 RHNO1 ZNF107 TELO2 FSTL3 LGALS7B PCDHA4 SLC22A14 PCDHB11 SMIM8 SAA2-SAA4 DDX59 PSME3 IL37 ZAP70 NPRL2
IL7R HNRNPH2 DISC1 LHFPL3 STRA8 TSPY10 TMEM151B PSMF1 MAGEB17 ITGA6 POLD1 KLF8 RPL15 PRPH2 ERLN HMGCL CDKAL1 GPCPD1 PALS1 IRF2-DT N4BP1 OR2T27 YPEL2 NUDCD1 NDUFA9
AKAP3 ADTRP DPY19L4 ALPK3 AGER CYP21A2 ZNF17 HSBP1 EIF2S2 HEBP2 RNF214 REG1A GRAP PENK OR8B3 ACADS PM20D1 OR13D1 ETV1 NPRL3 PSMD12 ZNF346 UIMC1 TBC1D8B PCDHA9
COPS3 MLKL LILRA6 FUT6 FCGR2C BCL6 KRTAP4-2 SH3GLB1 DHRS2 BCL11B MRPS22 TRIM69 GTF2IRD2B ZNF222 OR10C1 OR8B12 ZC2HC1B RGS16 DCSTAMP STXBP3 GRM3 AMT MRPL30 SNRNP27 TAGLN
WWTR1 CT45A10 MED12 SMIM46 KIF24 NUDT2 KIF5C CCND1 LRRC70 ISOC2 ITGB2 CALN1 RTP3 OR11L1 MPHOSPH6 C4BPB KYNU ZNF395 OR4M2B NANS RPS18 SPTA1 CD302 MMP27 ICAM1
RAB41 MSANTD3 DYNLT5 COPS2 SOCS3 GLYAT HOXB3 HOXB6 ZNF470 ENO3 CLEC4D LHPP CASP9 OR5M1 TMEM59 CLEC4M OR7D4 ARHGEF10 VDAC2 NAGK PRMT8 DMRT2 PAMR1 OR11H4 PIKFYVE
DTX3 MYCBP2 TMEM234 DEFB106A TSPAN10 KRTAP29-1 CCKBR COPB2 CATSPER1 ZNF493 RHCE UBE3D ATRAID PGAP1 KLRG1 MYBPC2 LGALS9C SRRM5 ZNF234 NCOA7 IKBKE TECTA CTR9 HEATR1 ZFAND1
ADCY7 ZNF566 ERCC6L2 NIPA1 PEMT POLE2 COA3 ABL1 PLIN3 MZT2B CCDC134 DNAH11 TDRKH LIM2 CDK5 RERGL B3GNT3 HECA CREG1 KIF2C NR6A1 COASY PCSK5 STARD3 HSPH1
CAPN11 ROS1 PLCL1 ZNF852 INPP1 HEPHL1 BCO2 YTHDC1 ZNF384 MLXIPL OR9H1 PTGES PDE8A GABRA1 B9D2 PNMA8A RCSD1 NDUFA12 GABRA5 ARL14EP GRIK5 SERINC2 NELFB ZKSCAN2 PPP4R3B
SESN2 NOX1 PRPF4 CDC26 TMEM216 OTOS TTBK1 MAPRE2 WFDC1 GNRH1 CCL5 SPRY4 MUC16 OR1M1 ASAH2 GLMN CUZD1 TANK SLC7A4 SPATA6 TLK1 GIMAP2 PLSCR2 PLGLB2 PLG
TMEM31 PTK2B PRSS23 AFF3 SERPINA10 STC1 NPIPA2 ARRDC1 CCDC149 TRIM40 KRTAP22-2 PCM1 SECISBP2 LRTM1 DPEP2 TRIM21 IFNA1 PSMB5 OR2A25 ZDHHC5 GAD1 CHORDC1 SLAMF1 CCT2 ELP2
SLC39A6 CRACR2B PI4KB MXRA5 AMY1C PARP4 AK4 HERPUD2 FYB1 EDRF1 NCEH1 NUDT19 TRERF1 SYF2 MYH15 CFHR3 DEPP1 CLYBL ATG5 PSMD2 AK2 ARHGEF7 ENAM UBE2Z DACT1
RPSA CIMIP7 LRAT ADAMTSL1 HERC3 SLC25A21 UGT1A6 BTNL3 NFIB ATOH7 BANF2 MAPK14 ACKR4 ATP5PB POLG2 RASEF SLC16A4 LIN7C DYNLT3 CPEB4 ATAD3A SRSF5 GRAP2 STRADB EGFL7
ZP3 DVL3 ELF3 AGPS USP44 IGF2BP2 TMPRSS4 RNASE7 ZNF541 PLK1 FABP9 AMTN ZBTB34 ARF6 AP2A2 TARP TBK1 LY6G5C USP17L2 LTBP4 LEPROT CXCL10 VSIG2 VPS33B SNW1
IL4 TRIR ZNF593 MRGPRX1 EIF1B SLC50A1 SDHAF3 ZMYM4 DDX56 ZNF551 ZFP2 PHC3 SLIT3 CD209 MRPS31 ZNF8 PRAMEF13 FAM199X SGPP2 HAUS4 CLDN12 CCDC71 FAM120AOS NEURL1 SACK1G
ORM1 EMCN ACTL8 TBCB LCE2D DNPEP TXNDC9 TBL1Y IL17REL LCA5L CEP135 SMC6 SRC GAP43 TMEM71 S1PR1 FER1L6 NOP16 HS3ST3B1 NBPF12 CFHR4 GAGE12B CARD6 GDF9 SCLT1
TLR3 ITGA3 SPPL2A ZNF776 CFAP97D1 OSCP1 HOMER2 GRID2 YOD1 RBMY1D OR51B6 DDX49 COPE CKS1B UBE2V1 MEF2C OR4X1 NCF4 SOAT2 OR10P1 COX7B S100A7 B4GALNT3 PMEPA1 PIGU
SLC38A3 SLC29A4 MRGPRX2 RENBP FABP2 CKMT1A CKMT1B CARS1 TTR AMY1A CCL28 COG4 ARHGEF6 PCARE SLC18A2 OR8G1 ENTPD4 KRTAP5-2 FCRLB WDR35 CNIH2 CRIPTO3 LMO2 PPP1R16B BBOX1
BDP1 NBPF4 SPRR2F FPGT-TNNI3K RFC5 CAMK4 PRND ZNF624 DPP6 TRAF1 RAB43 SCGB1D1 EIF5AL1 HAUS1 ATP5F1A PMCH LRRC18 DEFA5 KCNMB3 IZUMO3 MTCL3 H3-3A TMEM219 DMTN NAT8
AGMO CSTB MRPS35 COA7 MSANTD3-TMEFF1 CFAP43 COL13A1 YIPF7 FOXS1 OR2A1 GPRASP1 MBD3L5 RSL1D1 XPO5 LCLAT1 WWC1 PTCD2 SNX10 HGFAC SENP2 ADH7 ZCCHC2 PITRM1 ZNF723 EIF3I
DNAI7 ZNF322 AFF2 NOMO3 GPR174 APEX1 RPS28 SPMAP2 LDLRAD2 CCDC9 CDC42EP1 ZNF112 RGS8 MSH2 CCDC47 TMEM151A PRAMEF20 WBP1L HEATR6 FLOT1 PRSS48 MUC22 FMO3 MAGEB6B SMTNL2
NTAQ1 PRAMEF2 RBBP8 PRAMEF1 MYT1 MRPL58 GDNF OR13C3 MT1H VSIG10L LCE6A MS4A4E ZSCAN30 SLC23A1 GLS2 ATAD2 GPR50 GPR55 SLC52A1 RNF141 FBLN7 SPINK1 BRD8 KIF20A HIPK3
CREB3L1 TEDC1 OR10H5 MITF FYRD1 GAS1 PDE6B LPGAT1 OR51G2 B3GALNT1 SLCO1C1 GTPBP8 CFAP95 SULT1A3 TAS2R20 HSD3B7 MRPL37 MEIKIN ASCL3 OOEP PKNOX2 TMEM205 PYDC1 KCNA6 WARS2
DGAT2 ZNF79 H2AC6 FAM24A SAV1 SPATA22 MISP3 PTGES3L HMOX1 PDP2 SLC25A18 CREBRF RBM11 OR7D2 AAGAB HRH4 A1CF SUOX SLC51A ZDHHC19 ZNF284 MT1A HMCES ABHD17C H2AC4
FUT5 ZNF37A ZNF772 OR2AG2 SCG3 NRP1 KCNN4 LRG1 GPR68 COL3A1 MRGPRX3 CELF2 CPNE2 NLRP6 AQP11 GPRC5D HAPLN1 GZMB LSG1 MGAT4C CXCR2 AMBRA1 RHPN1 MYCN ZNF892
WDR20 DHX34 OR9Q1 POM121 TAB2 TRIM8 AGAP3 NFIA SNX19 TPBG OR51E2 OR51C1 MTFP1 TUBB3 ZNF286A TCF12 VMP1 PARG IL2 DHX38 MALSU1 ZWILCH OR8H2 DENND3 ADAMTS4
AIFM1 WNT3 WNT9B LAG3 HS3ST6 MAPKAP1 CDH17 TCF21 HSPB8 CENPN PLEKHS1 FOXD4L5 ST8SIA5 SPPL2B LSM7 PLAC8L1 PARM1 EFCC1 RPS2 OLFML1 TTC1 TTBK2 JMY DMGDH DDX25
PUS3 H2BW1 IFTAP HPR NSMCE2 WASHC5 COPS8 GOSR1 NGRN STAT1 OPN5 BMP10 FAM222B OR4M1 TAF1B PRELID2 NUDT14 OR51F2 TINF2 KCNAB1 MAP4K4 ASPN LAMP3 NUDT13 NPVF
AHR PPP1R1C NUP93 FGB TBC1D26 B3GAT3 PAPPA2 TMCC1 CD46 ZNF404 ANKRD53 TBC1D2 TNR CYB561 SPATC1 USH2A ZNF569 MLLT10 PDE4D CHMP6 RPL14 NDFIP2 ITPRIPL1 COQ4 ZFP1
SMIM10 NEU2 DNLZ ADIPOQ UTS2B SLC35B3 MTMR11 COL12A1 BHMT2 CBLIF LTF NUDCD2 FAM107A OAZ2 RANBP3L SNRPD3 ELANE CD40LG MOGAT2 ARMH1 CCDC125 OR6C4 SLC17A6 AGTRAP C1RL
HEATR4 BMP5 DUSP12 KLHL31 ESS2 DNAJC4 CEP15 TAC4 GZMK EPHX2 YTHDC2 POLR2K SMAD4 VCAN OR2AG1 DCAF8L2 COL9A3 ZNF684 IL5RA VPS52 ETNPPL GIPR KRTAP2-2 DUSP21 PLCH2
KLRC3 RETREG3 GDF3 CLEC4G COQ8A MEN1 GNG3 GC FBF1 HEYL CETP MPLKIP JCAD HPS1 CDHR1 LDHB ZNF526 SPIN2B EPSTI1 HSD11B1L ANKRD40CL BCL2L2 LRRN3 ZNF267 PCCA
ABHD6 NEGR1 ZNF256 NKAIN3 STING1 CDH19 CLSTN1 PIMREG GOLGB1 ERMP1 OR11H7 TIMM22 UNK OR4C11 RBKS LCP2 CISH RNF41 PCDHGA12 PDPK1 LACC1 PLA2G4A LCE2A HELQ BMERB1
SLC35D2 NOTCH2 PIK3R4 CLN8 PTHLH RUSF1 CFAP96 OR10K1 MRE11 AMH PKMYT1 ENTPD6 TMEM128 AMY2A AMACR TPH1 SLCO1B1 HOXA6 JAGN1 KERA PLPPR2 ECHDC1 IGFBP6 OSGIN2 MYZAP
TSPAN12 KRT35 METTL17 ZNF418 SNRNP70 GATA4 ZNF514 EIF2AK4 P2RX7 OR2M3 GPBAR1 MYOM2 PRKD2 FGGY RTL9 ZNF420 TBC1D8 CNOT11 PIGT PPM1L DGKI SMIM30 OR5AU1 ACSM3 RFC2
MINDY4 SIGLEC6 ITSN2 SLC30A10 ADAMTSL3 EXOC1 TM6SF1 MRPL18 TCP1 TOB1 KRTAP19-1 DCAF17 STAMBPL1 PMAIP1 MAP6 CSPP1 KRTAP22-1 FAR1 RUSC1 BCAT2 MLF2 PDXP SNRNP48 SERPINB4 LIN37
ZCCHC10 GALNT8 EPX TMSB10 COL8A2 GPR78 THEM5 LAX1 ACTA2 SOS1 ACTR3C SMC4 TMEM181 LDAH UGT3A2 PTGER2 CNTD1 MMP24OS DHRS7B KCNC2 VANGL1 DHFR2 BTNL8 DYNLRB2 IREB2
RSRC2 TMPRSS11D NUP153 NEK4 ODF2 ALLC TRAF6 SNX8 FRMPD3 PIGW AMBP POLA2 LYZL6 ZNF502 KIF11 IDE NPHP1 ANKRD55 DAW1 ESM1 SLC17A9 SASH1 TPRG1 KRTAP10-11 TBCEL
TGFB3 ZNF737 DUSP13B PRKRIP1 KLC3 PRAG1 TEX14 IGBP1C FAM227A LRRK2 SMOC2 CD200R1L TAS2R41 RPL7L1 GNG5 TTC4 MMGT1 SLC9A7 SYT4 SLC1A5 MKS1 RAI14 ZDHHC12 SLC25A24 SMIM12
CCL2 ASB9 GPR33 SUMF2 AP3S1 C1QTNF5 GPHB5 ANXA1 PTP4A3 SLC46A1 TMF1 OTUD6B PROSER1 DEFB105A MORF4L2 STC2 ASGR2 AQP12B CKAP2L TGM2 PRDM14 CREB3L4 MMAB BARHL2 ARL14EPL
TXN2 DRAM1 FAM110A ABCA4 ESRRB TCTN3 ATP5MGL FASTKD1 SND1 ZNF578 SMLR1 TAS2R10 S100A5 OR4C16 SH2B3 KLHL27 NUDT6 AFG2A SH3YL1 NEBL C1QTNF7 LIPJ CDH15 CDC7 JPT1
BLID DDX60L SPEG PCTP SLC19A3 REG3G LRRC9 IL1RAPL2 DEFB127 ZNF699 LTC4S RRAD HTRA3 NOL10 TGIF2LX THRA OR2T35 SERPINB3 GRIN3B KCNH8 NIM1K FABP7 IGSF3 CMA1 KIR2DS2
AKAP5 FERMT2 RUNX1 BID OR6C76 RB1 CHD8 TRIM35 MIURF TXNDC8 ABHD11 WTAP USP42 GLDN CNIH4 OR51I2 ETFDH AS3MT UBE2E3 ZNF625 ZPLD1 PCDHGA5 RETSAT DMAP1 ERP27
FEM1C GOLGA4 SMG7 OGN AREG BEST3 ANKS4B PRIM1 NRK ICOS RNF31 OTUB2 MRRF RARA BPGM UTY TRMT9B TMEM210 CFAP221 CMC4 SMCO4 CTSO POLL NDUFAB1 OR4K5
TRIM24 PANK3 FAM217A PTGDR COX8A ADAD1 CCDC157 NFKB1 IFNA5 TRNP1 TTC33 DNAAF9 HSD17B7 LSMEM1 ESD GGT5 FOSB LRIT1 CREB3L3 TMEM100 STPG1 LCE5A SPACA4 GJE1 PTGR1
DYRK1A NRDE2 SP8 OLR1 CAPN10 CDIN1 NDUFV1 HNRNPUL1 FST DUS3L PEX16 CCNJL ACER2 NDUFV2 SLC6A13 KPNA6 PFDN5 STK24 OIT3 LRP10 CYP26A1 RBM42 TMEM209 SYNPO MYC
SNX3 MTA1 CDH11 BIRC6 PCDHB10 SOSTDC1 BTK USP17L7 JKAMP GNG11 PLA2G7 TOMM40 IQSEC1 CZIB SERPINA4 SERPINA5 EXOC2 TRIB2 GABRG3 BCS1L KCNRG LLGL1 MAMLD1 OR4Q3 KAZN
KIT ARFGAP3 MC3R ZNF85 ZNF92 ZNF431 HSFY2 ETV5 FAM180B MRPS10 STXBP6 FTHL17 POC1B-GALNT4 PRAMEF14 MUSK STMND1 LEFTY2 HOXB7 FOXD4L4 FOXD4L3 SCN1A IFNAR2 ACKR1 NAV1 THBD
ALG14 AFMID MUC19 PDS5B MARCHF7 CCDC159 FAM216A YIPF1 FANCA SEPTIN3 KCND1 ALDH1A1 MAB21L2 KRTAP2-3 OR2D2 OR2J2 SPAG17 APOBEC1 SULT1B1 GATAD2A TMEM8B MRPL42 MAP1LC3C LY6G6C SLC5A2
DDTL CSRNP1 TGM1 FIG4 SORD GTF2H2C MAGEB1 MAT2B PGR PARP1 PRMT2 KDM5D IL33R IL18R1 PCDHA8 SRPX THOC6 LMBRD2 TMEM14B AKT1S1 PGK2 GOLT1A UPK1A GET1 ZBED8
KIFC3 USB1 TK1 VWA3B CALHM4 ZNF273 PDHA1 TPST2 SLC19A1 S100A8 VPS35L PRSS2 PTGS2 ZNF678 IDH3B EIF3H UTP23 SP6 TSSK4 PRKCH TEX53 MAGEH1 OR52W1 EPHA3 IFT74
SELENOP KCNT2 SLC16A13 KTI12 WNT5A PLCXD1 FGF1 PDE8B SAMTOR MMP11 RANBP2 FAM43A HOXD4 NUB1 VPS33A IFNA14 AURKAIP1 HSFX3 ACOD1 SLC38A1 CCNI2 EVL PCDHB2 ISG20 P4HA2
FAM91A1 KRTAP27-1 RTF2 FANCC DRC7 BAZ2A RAD51 MIA ZNF765 NDUFB8 RPIA EIF2AK3 GRIA2 TP53 CLDN8 SPDYE3 GSC REPS1 KRTAP12-4 SLC35A1 GPRASP2 SYNDIG1 UQCR10 FABP3 BCR
MUC5AC PODN GYS2 SLC5A7 MAGEA12 CSAG1 SMARCAD1 MB21D2 SPNS1 VSX2 ZNF473 SPACDR PTPRE KRTAP25-1 SIX1 RBM46 DNAH1 CTDSPL2 RESP18 CRK RNF224 OOSP2 ZNF559-ZNF177 KRTAP21-1 LEMD3
GCGR USP17L10 CAMK1G CCAR2 HSPB2 UGT2A2 DDR1 ADAM30 OR2L8 CA9 CLEC5A SERPIND1 RASSF4 SNX14 KNCN MRPL24 BECN2 BNIP5 LOC105378220 SERTAD4 PYURF PIGY OR8G5 OR4C6 CHRNA10
MTMR9 DTNA ZP2 DEFB121 PRAMEF7 SETMAR WDR49 TMEM238L IGSF10 STX12 FCGRT PSMA4 RIPPLY3 PDE4C AGA-DT CLEC3B GALNT18 HNF1B FMO1 ZBTB49 KCMF1 ENKUR PPIAL4E XPO4 HMGCS2
KLLN MLDHR RRP15 FAM13A IGSF9 APOC3 COX7A1 ATAD3C SLC2A4 ST14 MYL12A MED27 GALNT15 OTOR DNAH17 APBB2 LAMB1 SNRPN KRTAP13-2 ZNF268 TCF7L2 APCDD1L YWHAQ MAPKAPK2 CRNN
UNC13A TMEM125 ITGA2B HPRT1 MYO15B ZC2HC1C GET3 ERGIC2 ZNF662 RNF138 PUS7L TSLP UBE2L5 ANG CFAP410 E2F3 CASP7 CBFA2T3 EXOSC4 ARL5C TEX22 CCL21 MAGT1 CALU KIF5A
PTGDS DUS2 STH NFE2L2 ENPP2 KPRP SCN3A GOPC GOLGA6C PDIA5 IL20 PRSS27 DCD SOCS2 NDUFB6 LTB4R2 SLC25A5 ASIC4 BECN1 PHAX HCAR2 AKR1E2 UPK1B CETN2 SLC39A1
DLGAP1 APOD CSAD TRIML2 MMP1 DLAT BFAR ERVH48-1 SLC2A3 NUMBL TEX264 OR4F15 MAS1L TBCK UBE4A QRFPR FSCN3 ZCCHC9 MDH1B FASTKD2 PTGR2 ABCC9 THG1L ETFRF1 APBA2
CCL17 TLK2 TREML4 IER5 LRRIQ3 FPGT TCEAL2 KRT71 RBMY1B OR4C15 CHRD ERVMER34-1 TMEM109 WDR41 CCDC198 NAT9 EPHA1 DPM3 PDE10A ZFP69B PDZD2 NCAPH SPRY3 TDRD6 CYB561D2
OR2A2 H1-3 SLC61A1 GCM2 ZNF45 CHGA CRLF2 CXCL5 SULT1C4 COPS4 TLL2 NDP CLEC7A CDK15 BRI3BP CENPE DYNC2LI1 LGALS3 TFF2 GUCY2F MELK GNAI2 LPCAT3 CSF2RB GYPB
PRAC2 CTSV RPP30 SMIM9 ZNF738 SLITRK4 OR10H1 SPATA19 WDR72 DCC ODF2L PHACTR4 ACSM5 RNASET2 PIK3CG TPRN TRRAP ELMOD3 MMP13 ZNF598 NPW SRSF11 LRRC40 VEGFB ANXA11
MYF5 DNAH10 SEC62 FBXL15 PRDX5 ALDH1A2 OR4A15 CCR6 FAM236A ZNF729 CD83 MINDY3 ATG4C EIF4EBP3 STYK1 PPM1N ADRA1B RBL1 ZYG11A TSC22D2 GMDS EIF3F NSUN4 HTR5A NOMO1
HUWE1 PHC1 WDR5 WAS IGF1 DCAF8L1 AHSA1 MPZL3 AWAT1 MCM3 KRT28 RGS20 TGIF1 CMKLR2 MBD3L4 PAX2 PPARGC1B OSGEP PLA1A CCDC174 SPOCK3 DNM1L UHMK1 IP6K2 NR2C2AP
SRI COA5 AXL PADI1 PEA15 GCC2 CLCA4 SOX13 RSKR CC2D2A CCDC169-SOHLH2 ATP6V0C CRIP3 PATE1 ANXA8L1 IL32 INAVA SLC60A2 CD63 DDX52 GJB5 RIOX1 TRIM56 OTOP1 OR2M4
SEC14L2 GULP1 ZNF761 PTPN1 KPLCE NPB NPFFR2 MATR3 NSF WDR13 UBXN4 KIAA1217 PLET1 CYLC2 NR5A2 H2BC11 SRD5A1 NSUN2 SMOC1 NPBWR1 NPAS3 MRPL39 KCNIP4 NOTCH4 ZNF710
CIMAP3 SLC4A5 KCTD2 FAM156B CD79A SPRTN ACCSL BRWD1 ALDH1L1 MYO16 MGRN1 KMT5A MTA3 TEN1 FCRL5 OR8D4 CCDC22 DNAJC27 MRPL32 AP1G2 ARSF OR4D5 RIBC1 LIMS1 PACRG
WFDC6 OR9I1 CCDC160 GUF1 CASP10 IRS4 NLRX1 STAC3 SF3B3 H2BN1 TTF2 SLAIN1 MT1F SEMG1 SNX22 SOAT1 LAMTOR3 GMCL2 ANP32D POLR1D UCHL3 COMMD6 ASB7 ITPA NFAT5
ANKRD6 NT5C FAM236C SLMAP KBTBD12 SIAH1 ATAT1 RCE1 ZKSCAN5 RAB31 CD300A NAV2 CHRNG SPIN3 ACTMAP RASA4 RASA4B AUP1 HTRA2 AMHR2 KLHL17 NOC2L SCN2A SRL PRDM1
RBM14-RBM4 GDF5 SPDYE8 GFAP FOXA3 PARD3 POPDC2 ALPP AQP3 KIAA0040 PLGLB1 PRTFDC1 ABCA8 RNF220 DDX43 KRABD3 TCAF1 TMX3 CCDC102B GARS1 ZNF782 PDSS1 LDOC1 EED RRH
ATF6B ABI1 CYP11B1 KLHDC8B RPS17 SLC16A2 TGFBI ITIH4 IGFALS SLC35G5 TCN1 FUT8 ZNF292 ARMH3 HOXA1 GTF2I TMOD1 APOC1 B4GALT5 FNDC1 MYOM1 FDCSP PRR23A KCTD4 ADM
IL2RA TMPRSS13 ORC4 LILRB2 PLEKHG4B COL7A1 LYPD2 ORC6 ARHGAP6 FCAMR ETV6 IFNLR1 EPCAM CEBPE KCNU1 TAF4B SULT1A4 SEC61G UGT1A1 PRDM9 CMPK2 EFHC1 ANOS1 POLR1A ATF6
ZMYND15 ATP1B4 CLDN23 PFKFB2 TONSL ZNF567 RER1 ARHGAP19 FAM167B MAP3K6 KDM4A LY6H PRP4K TMEM123 GPKOW ARMC9 ARG2 POLD4 EFNA3 POLA1 CCL27 GLYATL1 SLC18B1 A1BG PIK3C2G
GPX7 PRR29 WNT8A PAK1IP1 ZNF433 PDLIM1 RHBDD1 ZNF552 ADAMTS12 TSPAN2 UBR1 NEUROD4 SESN1 CEP57L1 IRF8 IFRD2 RFTN1 TMEM178A KRTAP4-1 PYROXD1 HNRNPCL1 IRF2BP1 TEAD4 KRTAP9-8 TCF23
SFTPA1 ZNF713 RUSC2 SLC41A3 CHAD EMC2 OR8B2 DMD CCDC197 NMRAL1 VWDE IRF7 GALNTL5 ZFAND4 TACR1 POLK GK2 SLC16A6 GH1 RHOJ ZNF70 EHHADH ACTN2 SART1 RNF32
ZNF671 OR9K2 PRR33 TMEM106A CPEB3 DNAJB8 ATP6V1F MSMB LINGO4 ZNF442 ROBO2 TCL1A OR5H1 GPATCH2 SEC24B PAF1 NME6 SEC31B MCF2 ZFX EXOC3L4 GASK1A SLFN11 CHAMP1 MSL3B
TNFRSF6B FN3KRP DAB2 MT1G RPL31 KNL1 ZNF366 PLPPR1 SLC5A6 ZBED5 PCP4 FTCD LYPD8 ENPP7 MYL12B HMGXB3 PUF60 RAB29 MED30 CHRNA1 S100A4 S100A3 CYP2A13 MUC3B LAMP2
CTLA4 PPP1R3C PLIN2 SCAND3 CST9L RACK1 NDST1 CYP3A7-CYP3A51P OR13H1 OR4K1 DUSP11 CASP1 PEBP1 VSIG10 ARHGAP24 LRRC61 INPP5B CST1 EDEM2 TAF11L7 PDE4DIP SYNPO2 TNFAIP1 IFT20 ERICH6B
HABP2 CEP170 A2ML1 FNDC3A MITD1 RBM17 TMEM256 OR2D3 SLC4A11 SLC45A2 PSMD7 PIGM NINJ2 SPATA7 TAOK2 THOC2 ETV3L PARVA FHL2 KRT39 PTPRQ DDX5 SP140L HHATL FLRT2
TRNT1 MPEG1 TBC1D12 FRG2B FRG2 RHBDL1 DNAJB4 OR4N4 CNOT2 MARS1 FAM229B ZBP1 THAP6 CYP19A1 SIRPB1 PRDM11 ZSCAN22 TAS2R40 SLC39A14 CMTM2 IDNK PRKAB2 CYP11B2 PPIL1 HHLA2
MS4A18 SLC5A9 HCK FAM90A17 FAM90A16 FAM90A9 FAM90A15 FAM90A20 FAM90A5 FAM90A13 FAM90A8 FAM90A18 FAM90A3 SHROOM3 PHYKPL ZNF821 SLC25A37 TM4SF1 GUCD1 HMMR GAS7 MUS81 RABL2B CDKL3 VPS72
CRISPLD2 OR4L1 ADAMTS15 CDKN3 TSPAN3 IRF6 SH2D1B OXT KANTR SUGT1 SLC36A2 LPL UQCRB AP1AR IRAK1BP1 PROK1 FBXO15 LRRK1 STK32A STAB2 DOK1 PGM3 SMIM29 CSMD3 COX4I2
ACOT6 UBE2L3 LRRCC1 PLEKHB1 DYRK2 NPS TSPAN8 SLC11A1 CPSF7 SDHAF2 BIVM-ERCC5 BIVM POGLUT2 PGPEP1L RMDN2 TRMU GART SON VPS13B POSTN REPIN1 BMP15 DPEP3 MCF2L MLLT1
PLSCR4 TRPS1 ZBED3 FAM50B COL4A6 COL4A5 GPR6 TEX26 BCLAF3 BCHE CPA1 OR4E1 MBNL1 SLC2A12 SC5D OR7C2 MCHR2 SERPINB8 DTWD2 STK35 SVIP ITGB8 SHOC2 ZMYND11 SETD4
SDAD1 USP40 PRSS37 PDLIM4 UBE2B RIN3 APOLD1 SLC35C1 C1QTNF4 H4C7 XG TRIM25 OR2T10 PSPN FLAD1 DCUN1D3 ERI2 SMPD1 DHRS7C HNRNPA3 PSIP1 MIPEP FOXO1 ZNF311 KNTC1
DERA H3-3B TRIM49D2 OR56A1 TMSB15C CHURC1-FNTB JAK2 CEP41 PEPD MAN2C1 CPAP TANC1 MZB1 PLCL2 CACTIN NMD3 VAX2 FBXO48 APLF THEM6 ADAM29 ORMDL3 TTC32 ATP5MG MC2R
DNASE1L3 KDM4C ZDHHC21 SYNGAP1 FAM228A SPMIP8 ZNF84 STAMBP CNNM2 DENND6B BDH2 NAGA NAPG IARS2 FGF19 FGD4 ZNF850 EPGN OR51G1 MREG LUZP4 TMEM276-ZFTRAF1 SCRN3 CIRSR STBD1
TTYH2 STRIP1 TMEM63C TPR CHRNA4 CGB1 DLGAP2 TFDP3 PLCH1 CFAP206 NPEPL1 PLEKHA8 SMIM40 LEAP2 SPATA24 PNPLA4 HIKESHI SEMA3E CT45A5 FXYD7 LGI4 ST6GALNAC6 KRT37 PLTP ATE1
ABCD3 USP32 USP2 ALDH1A3 OR13J1 NRCAM RPS5 WDPCP COX10 KIFC2 STAM GCAT BCO1 USP17L21 USP17L19 USP17L17 USP17L12 USP17L18 FAM90A14 TMEM94 ASB12 SNED1 ELAPOR1 GDA OR2T34

Set: STAT3
signal transducer and activator of transcription 3 (acute-phase response factor). The protein encoded by this gene is a member of the STAT protein family. In response to cytokines and growth factors, STAT family members are phosphorylated by the receptor associated kinases, and then form homo- or heterodimers that translocate to the cell nucleus where they act as transcription activators. This protein is activated through phosphorylation in response to various cytokines and growth factors including IFNs, EGF, IL5, IL6, HGF, LIF and BMP2. This protein mediates the expression of a variety of genes in response to cell stimuli, and thus plays a key role in many cellular processes such as cell growth and apoptosis. The small GTPase Rac1 has been shown to bind and regulate the activity of this protein. PIAS3 protein is a specific inhibitor of this protein. Three alternatively spliced transcript variants encoding distinct isoforms have been described. [provided by RefSeq, Jul 2008] (NCBI Entrez Gene Database, 6774)
Link: https://ncbi.nlm.nih.gov/gene/6774
